microRNA set: Tmem167
Species: Mus musculus
Database: miEAA, miRTarBase mature

microRNAs (12):
mmu-miR-1264-3p, mmu-miR-181a-5p, mmu-miR-466o-3p, mmu-miR-466l-3p, mmu-miR-466d-3p, mmu-miR-297b-3p, mmu-miR-466m-3p, mmu-miR-1956, mmu-miR-134-5p, mmu-miR-466a-3p, mmu-miR-467g, mmu-miR-466e-3p
